Organism: Homo sapiens
Source: Harmonizome dataset ClinVar Gene-Phenotype Associations
Set type: phenotype
Association: gene-phenotype associations by crowd-sourced curation
Measurement: genetic association by literature curation

Genes (1):
- PLA2G6 (phospholipase A2 group VI)

Gene list: Infantile neuroaxonal dystrophy
Infantile neuroaxonal dystrophy/atypical neuroaxonal dystrophy (INAD/atypical NAD) is a type of neurodegeneration with brain iron accumulation (NBIA; see this term) characterized by psychomotor delay and regression, increasing neurological involvement with symmetrical pyramidal tract signs and spastic tetraplegia. INAD may be classic or atypical and patients present with symptoms anywhere along a continuum between the two. (Orphanet Rare Disease Ontology, Orphanet_35069)
Link: http://www.omim.org/entry/256600
